Autoimmune Lymphoproliferative Syndrome
Homo sapiens, DisGeNET, all sources

UMLS: C1328840
Class: Disease or Syndrome

Score 0.3 or more (8):
- FAS (Fas cell surface death receptor)
- FASLG (Fas ligand)
- CASP10 (caspase 10)
- NRAS (NRAS proto-oncogene, GTPase)
- CASP8 (caspase 8)
- PRKCD (protein kinase C delta)
- TNFAIP3 (TNF alpha induced protein 3)
- RASGRP1 (RAS guanyl releasing protein 1)

Score below 0.1, mostly text-mined (57):
- IL10 (interleukin 10)
- TRBV20OR9-2 (T cell receptor beta variable 20/OR9-2 (non-functional))
- KRAS (KRas proto-oncogene, GTPase)
- SPP1 (secreted phosphoprotein 1)
- UNC13D (unc-13 homolog D)
- CTLA4 (cytotoxic T-lymphocyte associated protein 4)
- IL17A (interleukin 17A)
- PRF1 (perforin 1)
- STAT3 (signal transducer and activator of transcription 3)
- CDR3 (Cerebellar degeneration-related autoantigen-3)
- FADD (Fas associated via death domain)
- B3GAT1 (beta-1,3-glucuronyltransferase 1)
- FOXP3 (forkhead box P3)
- ABCD1 (ATP binding cassette subfamily D member 1)
- APCS (amyloid P component, serum)
- AIRE (autoimmune regulator)
- XIAP (X-linked inhibitor of apoptosis)
- BCL2 (BCL2 apoptosis regulator)
- CASP9 (caspase 9)
- MS4A1 (membrane spanning 4-domains A1)
- CD27 (CD27 molecule)
- CD28 (CD28 molecule)
- CD48 (CD48 molecule)
- LRBA (LPS responsive beige-like anchor protein)
- CETN2 (centrin 2)
- COL4A2 (collagen type IV alpha 2 chain)
- MTOR (mechanistic target of rapamycin kinase)
- HLA-A (major histocompatibility complex, class I, A)
- HMMR (hyaluronan mediated motility receptor)
- IFNG (interferon gamma)
- IL2RA (interleukin 2 receptor subunit alpha)
- ISG20 (interferon stimulated exonuclease gene 20)
- SH2D1A (SH2 domain containing 1A)
- PCNA (proliferating cell nuclear antigen)
- PIK3CD (phosphatidylinositol-4,5-bisphosphate 3-kinase catalytic subunit delta)
- SLC6A3 (solute carrier family 6 member 3)
- STAT5B (signal transducer and activator of transcription 5B)
- TAP1 (transporter 1, ATP binding cassette subfamily B member)
- HNF1A (HNF1 homeobox A)
- TCF7 (transcription factor 7)
- TIMP1 (TIMP metallopeptidase inhibitor 1)
- TNF (tumor necrosis factor)
- EOMES (eomesodermin)
- PPIG (peptidylprolyl isomerase G)
- BCL2L11 (BCL2 like 11)
- KLRG1 (killer cell lectin like receptor G1)
- LYPLA1 (lysophospholipase 1)
- MMRN1 (multimerin 1)
- SMUG1 (single-strand-selective monofunctional uracil-DNA glycosylase 1)
- ADA2 (adenosine deaminase 2)
- KRT20 (keratin 20)
- LSM2 (LSM2 homolog, U6 small nuclear RNA and mRNA degradation associated)
- IL17F (interleukin 17F)
- TNFRSF13C (TNF receptor superfamily member 13C)
- MIR146A (microRNA 146a)
- MIR21 (microRNA 21)
- RN7SL263P (RNA, 7SL, cytoplasmic 263, pseudogene)
